Organism: Homo sapiens
Source: miEAA, miRBase Seed family mature

microRNAs (1):
hsa-miR-6883-3p

microRNA set: UCCCUAU
